Organism: Aspergillus nidulans FGSC A4
Source: Gene Ontology annotations
Aspect: cellular component
Evidence codes: IBA biological aspect of ancestor; IEA electronic annotation

Genes annotated directly (4):
- ANIA_00329 (polyubiquitin-binding protein UFD1): part of, IBA
- ANIA_10877 (putative ubiquitin fusion degradation protein (Ufd1)): part of, IBA
- cdc48: part of, IBA
- npl4 (nuclear protein localization protein 4): part of, IBA; IEA

GO term: VCP-NPL4-UFD1 AAA ATPase complex
A multiprotein ATPase complex required for the efficient dislocation of ER-lumenal degradation substrates, and their subsequent proteolysis by the proteasome. In budding yeast, this complex includes Cdc48p, Npl4p and Ufd1p proteins. In mammals, this complex includes a hexamer of VCP/p97 (a cytosolic ATPase) and trimers of each of its cofactors UFD1L and NPL4 (NPLOC4) (e.g. a 6:3:3 stoichiometry).
Identifier: GO:0034098
Synonyms: p97-Ufd1-Npl4 complex
Parent terms: is a membrane protein complex; is a endoplasmic reticulum protein-containing complex; part of endoplasmic reticulum membrane
